Organism: Candida dubliniensis CD36
Source: Gene Ontology annotations
Aspect: molecular function
Further genes annotated only to more specific terms: 522
Evidence codes: IEA electronic annotation

Genes annotated directly: enables, IEA (35):
- ADE12 (adenylosuccinate synthase)
- ALA1 (alanine--tRNA ligase)
- CCC2 (Cu(2+)-transporting P-type ATPase)
- CD36_04380 (putative aminophospholipid-translocating P4-type ATPase)
- CD36_11480 (putative alanine--tRNA ligase)
- CD36_15820 (uncharacterized protein)
- CD36_17110 (putative acid anhydride hydrolase)
- CD36_42960 (aminophospholipid-translocating P4-type ATPase)
- CD36_50570 (aminophospholipid-translocating P4-type ATPase)
- CD36_54590 (DNA-directed RNA polymerase III subunit)
- CD36_60340 (putative serine--tRNA ligase)
- CD36_62800 (uncharacterized protein)
- CD36_71030 (uncharacterized protein)
- CD36_83200 (uncharacterized protein)
- CD36_87150 (aminophospholipid-translocating P4-type ATPase)
- CRP1 (Crp1p)
- DLH1 (recombinase)
- ENA2 (Na(+)-exporting P-type ATPase)
- ENA21 (Ena21p)
- KRS1 (lysine--tRNA ligase)
- MSK1 (lysine--tRNA ligase)
- PMA1 (H(+)-exporting P2-type ATPase)
- PMC1 (calcium-transporting ATPase)
- PMR1 (Ca(2+)/Mn(2+)-transporting P-type ATPase)
- POL1 (DNA-directed DNA polymerase alpha catalytic subunit)
- POL2 (DNA polymerase epsilon catalytic subunit)
- POL3 (DNA-directed DNA polymerase delta)
- RAD51 (recombinase)
- REV3 (Rev3p)
- RPB4 (DNA-directed RNA polymerase II subunit)
- RRP6 (exosome component 3'-5' exonuclease)
- SES1 (serine--tRNA ligase)
- SGS1 (ATP-dependent DNA helicase)
- SPF1 (ion-transporting P-type ATPase)
- THS1 (threonine--tRNA ligase)

GO term: nucleotide binding
Binding to a nucleotide, any compound consisting of a nucleoside that is esterified with (ortho)phosphate or an oligophosphate at any hydroxyl group on the ribose or deoxyribose.
Identifier: GO:0000166
Parent terms: is a nucleoside phosphate binding; is a heterocyclic compound binding
Child terms with annotated genes: purine nucleotide binding (499); pyrimidine nucleotide binding (1); cyclic nucleotide binding (1); ribonucleotide binding (478); flavin adenine dinucleotide binding (36)
